microRNA set: GO0010800 positive regulation of peptidyl threonine phosphorylation
Species: Rattus norvegicus
Database: miEAA, miRWalk GO mature

microRNAs (1):
- rno-miR-290
